Organism: Homo sapiens
Source: Orphanet rare diseases and associated genes

Associated genes (1):
- MATN3 (matrilin 3): disease-causing germline mutation(s), PMID:20301302

Disease: Multiple epiphyseal dysplasia type 5
Multiple epiphyseal dysplasia type 5 is a multiple epiphyseal dysplasia characterized by an early-onset of pain and stiffness (involving knee and hip), progressive deformity of the extremities and precocious osteoarthritis associated with delayed and irregular ossification of epiphyses. Features specific to multiple epiphyseal dysplasia, type 5 include normal stature and lesser incidence of gait abnormalities. Radiographs reveal epiphyseal and metaphyseal irregularities. Multiple epiphyseal dysplasia type 5 follows an autosomal dominant mode of transmission.
Identifier: ORPHA:93311
Parent terms: is a Multiple epiphyseal dysplasia
